# methyldopa

Organism: Homo sapiens
Source: Enrichr library DSigDB
Set type: genes related to a drug: targets, kinase assay hits, perturbation signatures and literature links
Resource: http://tanlab.ucdenver.edu/DSigDB/DSigDBv1.0/

Genes (42):
- EHMT2 (euchromatic histone lysine methyltransferase 2)
- ADRA2B (adrenoceptor alpha 2B)
- UBA2 (ubiquitin like modifier activating enzyme 2)
- CYP1A2 (cytochrome P450 family 1 subfamily A member 2)
- ABCB1 (ATP binding cassette subfamily B member 1)
- KDM4E (lysine demethylase 4E)
- ESR2 (estrogen receptor 2)
- RECQL (RecQ like helicase)
- TRA (T cell receptor alpha locus)
- CYP2C19 (cytochrome P450 family 2 subfamily C member 19)
- EGFR (epidermal growth factor receptor)
- KDM4A (lysine demethylase 4A)
- CBX1 (chromobox 1)
- ADRA2C (adrenoceptor alpha 2C)
- HSD17B10 (hydroxysteroid 17-beta dehydrogenase 10)
- CYP2C9 (cytochrome P450 family 2 subfamily C member 9)
- FYN (FYN proto-oncogene, Src family tyrosine kinase)
- GAPDH (glyceraldehyde-3-phosphate dehydrogenase)
- CYP3A4 (cytochrome P450 family 3 subfamily A member 4)
- BLM (BLM RecQ like helicase)
- APEX1 (apurinic/apyrimidinic endodeoxyribonuclease 1)
- RGS4 (regulator of G protein signaling 4)
- UHRF1 (ubiquitin like with PHD and ring finger domains 1)
- SIAE (sialic acid acetylesterase)
- POLK (DNA polymerase kappa)
- GMNN (geminin DNA replication inhibitor)
- POLB (DNA polymerase beta)
- ADRA2A (adrenoceptor alpha 2A)
- PIP4K2A (phosphatidylinositol-5-phosphate 4-kinase type 2 alpha)
- ALDH1A1 (aldehyde dehydrogenase 1 family member A1)
- POLI (DNA polymerase iota)
- MPHOSPH8 (M-phase phosphoprotein 8)
- CYP2D6 (cytochrome P450 family 2 subfamily D member 6 (gene/pseudogene))
- TDP1 (tyrosyl-DNA phosphodiesterase 1)
- CASP6 (caspase 6)
- MPI (mannose phosphate isomerase)
- PSIP1 (PC4 and SRSF1 interacting protein 1)
- ALPL (alkaline phosphatase, biomineralization associated)
- BAZ2B (bromodomain adjacent to zinc finger domain 2B)
- FEN1 (flap structure-specific endonuclease 1)
- SAE1 (SUMO1 activating enzyme subunit 1)
- UBE2I (ubiquitin conjugating enzyme E2 I)
